Organism: Homo sapiens
Source: Enrichr library PheWeb 2019
Set type: genes mapped to variants associated with a trait
Resource: http://pheweb.sph.umich.edu/

Genes (11):
DPT, TBX5, RP11-385D13.1, PPP3CA, MANEA, FBXW10B, B9D1, HTR2C, BANK1, GLB1, DKK2

Gene list: Leukoplakia of oral mucosa
